Organism: Homo sapiens
Source: Enrichr library DisGeNET
Set type: genes associated with a disease
Resource: https://www.disgenet.org

Genes (9):
FOXP3 IGHV3-69-1 IGHV3OR16-7 LAIR1 LOC102723407 LOC105379528 LOC390714 NFKB1 TNIP2

Set: Ocular Adnexal Mucosa-Associated Lymphoid Tissue Lymphoma
